GO0009165 nucleotide biosynthetic process
Mus musculus, miEAA, miRWalk GO mature

microRNAs (2):
mmu-miR-124-3p, mmu-miR-9-5p
